DNMT1 (DNA methyltransferase 1)
Homo sapiens, ChEA3 tissue library, lymphatic

Content: genes co-expressed with the factor in samples of this tissue

Co-expressed genes (300):
MCM4, EZH2, NCAPG2, LIG1, RAD54L, MCM7, RFWD3, MSH2, KIFC1, RFC3, WDR62, FANCG, MCM6, FANCI, POLA1, SMC2, CCNE2, CENPU, PKMYT1, PRIM1, UBE2T, CEP85, DEPDC1B, ATAD2, POLA2,
MCM3, HELLS, FANCA, TYMS, KIF4A, SMC1A, CENPH, RUMY2, C21orf58, CDK5RAP2, BRIP1, NDC80, MSH6, CHAF1A, NCAPH, CDT1, PAQR4, NUP188, ZWINT, MCM2, RAD54B, MCM10, NCAPD2, CIT, POLD1,
CENPF, DBF4B, CDCA3, PTBP1, UHRF1, RBBP4, RRM1, HPDL, POLE, PSRC1, TOP2A, DEK, SF3B3, SPAG5, CDCA5, CDCA7, BUB1B, GTSE1, DDX12P, SPDL1, KIF14, NUSAP1, MCM5, USP1, KIF18A,
KIF18B, FANCB, BRCA1, TIMELESS, E2F1, ACTB, FAM111B, LMNB1, ATP8A2, RFC5, ASF1B, ATAD5, USP14, ARHGAP11A, FEN1, NUF2, TMPO, DDIAS, BUB1, ZNF215, CEP72, HPRT1, CENPO, RAD51AP1, CDC7,
RMI1, SNRNP200, STMN1, RAD51, TUBB, CDCA8, TEX14BP, PHF19, EGFL6, CDC45, NPHP4, PARPBP, ACRV1, EXO1, NDC1, DTL, CDK1, NCBP1, GINS2, CTPS1, RACGAP1, RAVER1, CAD, DSCC1, HSP90AA6P,
TPX2, POC1A, SMC4, RMI2, ORC1, INA, H2AX, KIF22, HJURP, NUP62CL, WDR76, LIN9, KIF11, TCF19, NUP155, PLK1, NONO, ESPL1, SKA3, RAD18, SMC3, SLC67A2, FANCD2, ZNF526, RP11-529F4.1,
ILF3, FBXO5, CENPA, UCHL5, RBM14, UBR7, HMGB2, CBX5, WDR88, WDHD1, TP73, LRP8, C12orf56, HNRNPK, KCNQ3, ACTG1, CIP2A, CEP78, CDC20, SCML2, INTS7, VWDE, DDX11, CNKSR2, DBF4P1,
HMGN2, CCP110, AURKB, CHEK1, CH17-12M21.1, H4C12, ACTBP11, IPO9, NUP85, SAE1, MKI67, CDCA2, RPA1, CDCA4, ARHGAP33, GMPS, CCNB2, PBK, PLK4, SH3GL2, KHSRP, SMPD4, SRSF1, PHF6, SRSF10,
HCFC1, STX1A, APOBEC2, MROH8, CHEK2, SHCBP1, TACC3, CHRNA10, RCOR2, RP11-488L18.1, CPSF6, CABP7, FOXM1, GALNT14, BRIX1, CENPK, DLX4, KIF23, ELP1, RFC2, YWHAZP4, POLD3, RRM2, CNNM1, THSD7B,
CDIN1, RAD21, PCNT, HEPACAM2, RP11-101E3.5, NASP, SF3A3, SUGP2, ASPM, RBBP8, KIRREL2, NRK, CHRNA6, CDC6, HDAC2, CCNB1, RRM2P3, INCENP, RP11-762H8.2, NEMP1, MYO3A, PEG10, AGBL2, SLC13A1, WRAP73,
SERINC4, NUP160, MMS22L, GRM8, UNC79, INSM1, MTCO1P22, TUBAP2, ATF4P3, CLEC18C, HMGN1, CKAP2L, RUMY3, SYT14, MAD2L1, NHLH1, TFAP2B, FKBP15, RP11-20I20.1, GPX7, SLITRK1, PIF1, CFAP61, SRPK1, DHFR,
MTCYBP32, TCERG1, TTLL8, LBHD1, CCDC187, TPI1P1, MYO15A, ANP32E, RP11-20I23.1, LRTM2, RFESD, ATP2B3, AC009948.7, HAUS6P3, STIL, RBFOX1, SAXO6, TCP10L3, POLQ, KIF2C, DPPA4, SSX9P, RP11-697H10.1, AC234582.1, SEZ6L
